Organism: Mus musculus
Source: MSigDB 2026.2.Mm, GO biological process

Members (21):
- Ascl1 (achaete-scute family bHLH transcription factor 1)
- Bmp2 (bone morphogenetic protein 2)
- Ext1 (exostosin glycosyltransferase 1)
- Fgf2 (fibroblast growth factor 2)
- Fgf8 (fibroblast growth factor 8)
- Fgfr2 (fibroblast growth factor receptor 2)
- Foxa1 (forkhead box A1)
- Gpat4 (glycerol-3-phosphate acyltransferase 4)
- Il31ra (interleukin 31 receptor A)
- Insm1 (insulinoma-associated 1)
- Nkx6-3 (NK6 homeobox 3)
- Notch1 (notch 1)
- Prox1 (prospero homeobox 1)
- Rara (retinoic acid receptor, alpha)
- Rarb (retinoic acid receptor, beta)
- Rarg (retinoic acid receptor, gamma)
- Rxra (retinoid X receptor alpha)
- Trp63 (transformation related protein 63)
- Wdr77 (WD repeat domain 77)
- Wnt4 (WNT family member 4)
- Zfp800 (zinc finger protein 800)

Gene set: GOBP_GLANDULAR_EPITHELIAL_CELL_DIFFERENTIATION
glandular epithelial cell differentiation
Exact source: GO:0002067
